# Neoplasm Metastasis (part 1 of 2)

Organism: Homo sapiens
Source: DisGeNET, all sources
Class: Neoplastic Process

Score 0.3 or more (225):
ANXA1 ERBB2 CD82 MMP2 MMP9 PTGS2 TP53 DHFR AHR ALK RHOC AXL BSG CAV1 CD44 CDH1 CREB1 CSF1R CSF3 CTNNB1 CYP19A1 DAPK1 TYMP EGF EGFR
ERBB3 ERCC1 ESR1 ETV4 FLT1 HGF HSP90AA1 IGF1 IL2 IL6 IL18 ITGB1 KRAS LCN2 LGALS3 MET MLH1 MMP1 MST1 MYC NME1 ROR1 OSM ABCB1 PIK3CA
PLAU PLAUR MAPK1 MAPK3 PTEN PXN RAC1 RPS6KA3 S100A4 CCL20 CXCL12 SNAI2 SNAI1 SOD2 SP1 SPP1 STAT3 TGFB1 TGFBR2 TLR4 TNF TWIST1 VEGFA EZR VIM
CXCR4 TFPI2 RECK TP63 TNFSF10 GDF15 NDRG1 YAP1 HPSE SIRT1 BRMS1 ANGPTL4 LEF1 ACKR3 MTDH MALAT1 MIR100 MIR106A MIR125A MIR130B MIR155 MIR19A MIR203A MIR205 MIR221
MIR222 MIR224 MIR30A MIR31 MIR34C MIR96 CAT CFL1 SERPINB5 PRNP STAT1 TXN NCOA1 MIR370 CDH2 EIF1AX FGF13 MMP10 PROX1 GAB2 SLC39A6 MIR197 MIR99A MIR503 CLIC1
CCN4 MIR34B RB1 TNFAIP8 SLC39A4 MIR148B MNX1-AS1 ALOX5 ARHGDIA ACE DPYD GJB1 GPX2 HSPA1A IBSP MTHFR MYLK PPIA MIR130A MIR99B MIR181D MIR532 CSTA EPO ENPP2
PML YWHAE EHMT2 MIR181C MIR342 AGTR1 ANXA4 EIF4A2 FTL DEK ABCC4 EML4 MIR30E MIR20B MIR18B MIR638 MIR885 SCHLAP1 DIO3 DMD EPOR SERPINA1 PIK3C2B NECTIN2 SRSF1
SREBF2 TGIF1 VIP PDE5A FADD ERP29 TXNDC5 CTU1 MIR346 MIR564 ALDOA ERCC4 LECT2 LLGL2 OGN PMS2 MAPK9 TPM4 XPC MMP24 CIC LY96 SLC7A11 ELP3 GPCPD1
E2F8 MIR519C MIR595 ADORA2B AGTR2 TBCB CLDN7 EEF1B2 EEF2 MTOR HRH2 ITGA6 EPCAM MMP3 MUC4 NPPA SERPINF1 PTK2 UCHL3 CDKL2 TCL1B NAGK MED28 NSUN6 CTU2

Score 0.1 to 0.3 (724):
KRT14, SULT1E1, CD86, SLCO1B3, HABP2, AKIRIN2, RXRA, ACTB, ACTN4, ADAM10, ADM, PARP1, ADRA1A, ADRA2B, AFP, AGER, JAG1, AKT1, AKT2, ALB, ALCAM, ALDH1A1, ALOX15, AMBP, ANG,
ANGPT1, ANGPT2, ANPEP, ANXA2, APC, XIAP, APOA1, KLK3, FAS, AQP5, AR, ARF6, RHOA, ARHGDIB, ATF3, ATM, BACH1, CCND1, BCL2, BDNF, BGN, CEACAM1, BMI1, BMP2, BMP4,
BMP6, BMP7, BRCA1, BRAF, BRCA2, BRS3, VPS51, CA9, DDR1, CALCA, CALR, CASP3, CASP8, CASR, RUNX2, RUNX3, CCK, CD34, CD36, CD47, CD63, CD151, CDC42, CDH11, CDH17,
CDK2, CDK4, CDK5, CDKN1A, CDKN1B, CDKN2A, CDX2, CEACAM5, CETN1, CEACAM3, CEACAM7, CHGA, CHI3L1, CLU, CCR5, CCR6, CCR7, COL1A1, KLF6, COX8A, CLDN4, CLDN3, CRK, CRP, CRYAB,
MAPK14, CSF1, CSF2, VCAN, CCN2, CTLA4, CTNND1, CTSB, CTSD, CTSK, CTSL, DAP, DCC, DCN, TIMM8A, DNMT1, DPP4, DPYSL3, ATN1, E2F1, E2F3, LPAR1, EDN1, EDNRA, EGR1,
EPHA2, EIF4E, MARK2, CTTN, ENG, ENO1, EPAS1, EPHA1, EPHB2, ERG, ESR2, ETS1, ETV5, EWSR1, EZH2, F2R, F2RL1, F3, F9, FABP5, PTK2B, FASN, EFEMP1, FGF2, FGFR1,
FGFR2, FGFR4, VEGFD, FOXC1, FOXC2, FOXM1, FOXO1, FOXO3, FLOT2, FLT4, FN1, FOLH1, FOS, FUT4, GABPA, GAS6, GATA3, GJA1, GPC3, GLI1, GNAQ, GPI, CXCR3, GPR42, GRN,
NR3C1, CXCL1, GRP, GRPR, GSK3B, GTF2H1, GUCY2C, GUSB, GZMB, HDAC1, HDGF, HIF1A, HMGB1, HMGA1, HMMR, HMOX1, FOXA1, FOXA2, HNF4A, HPN, HRAS, HSF1, HSPA4, HSPA5, HSPB1,
HSPB2, HTC2, TNC, ICAM1, ID1, IFI27, IFNA1, IFNA13, IFNB1, IFNG, IGF1R, IGF2, IGFBP3, CCN1, IL1A, IL1B, CXCL8, CXCR1, CXCR2, IL10, IL11, IL15, IL17A, ILK, IDO1,
CXCL10, IRS1, ITGA5, ITGAM, ITGAV, ITGB3, ITGB4, JAK2, JUN, KDR, KISS1, KIT, KRT19, L1CAM, LAMC2, RPSA, STMN1, LASP1, LDHA, LEP, LGALS1, LIMK1, LMNA, LOX, LOXL2,
TACSTD2, SMAD2, SMAD3, SMAD4, SMAD7, MCAM, MCL1, MDK, MDM2, MDM4, MEN1, MGMT, MITF, MKI67, MME, MMP7, MMP11, MMP12, MMP13, MMP14, MSH2, MSN, MST1R, MT-CO2, MUC1,
MUC2, MYCL, MYCN, MYD88, CEACAM6, NCAM1, NEDD9, NFE2L2, NFKB1, NGFR, NME2, NOS2, NOTCH1, NOTCH3, NRAS, YBX1, NT5E, NTRK1, NTRK2, DDR2, TNFRSF11B, P2RX7, PEBP1, PAEP, PRDX1,
SERPINE1, SERPINB2, PAK1, PRKN, PAX3, PCBP1, PCNA, PDCD1, PDGFRA, PDGFRB, PDK1, PECAM1, PGF, PGR, PIK3CB, PIM1, PIK3CD, PIK3CG, PIN1, PKM, PLAG1, PLG, PLK1, PLOD2, POU5F1,
PPARG, PTPA, PRKAA1, PRKAA2, PRKAB1, PRKCA, MAPK8, MAP2K7, PRL, PROS1, LGMN, PSG2, PSMD9, PSMD10, TAS2R38, PTCH1, PTHLH, PTN, PTPN11, PVR, PVT1, RAB5A, RAB27A, MOK, RAF1,
RELA, REN, RET, RNASE3, RNH1, ROCK1, ROS1, RPE65, S100A1, S100A2, S100A6, S100A8, S100A9, S100B, SAI1, SATB1, CCL2, CCL5, CCL18, CXCL5, SDC1, SDCBP, SDHB, SDHD, SELE,
SELP, SEMA3F, MAP2K4, SFRP1, ST6GAL1, SIPA1, SIX1, SKP2, SLC2A1, SLC5A5, SLC9A1, SLC16A1, SLN, SLPI, SNCG, FSCN1, SOAT1, SOS1, SOX2, SOX4, SOX9, SPARC, SPOCK1, SRC, SRF,
SST, SSTR4, ST14, STAT5A, STC1, STIM1, AURKA, STK11, SYK, SYT1, ADAM17, TBX1, TAFAZZIN, ZEB1, TEK, TERT, TG, TGFBI, TGFBR1, TGM2, THBS1, THBS2, THY1, TIAM1, TIMP1,
TIMP2, TIMP3, NKX2-1, TMPRSS2, TMSB4X, TOP2A, TP73, TPT1, NR2C2, HSP90B1, TRAF6, TYMS, TYR, UVRAG, VCAM1, VCP, VDR, VEGFC, VWF, WNT5A, XIST, XRCC1, PTP4A1, AIMP2, PSCA,
CCDC6, FOSL1, HMGA2, MIA, NCOA3, ARID1A, BAP1, FZD7, LGR5, TNFSF11, IRS2, BECN1, RIPK1, ADAM9, TNFRSF6B, TNFRSF11A, IQGAP1, NRP2, NRP1, PROM1, NR1I2, SPHK1, SQSTM1, MBD2, HSPB3,
SOCS3, CLDN1, MTA1, LPAR2, DCLK1, MTA2, PTTG1, IL32, PDLIM7, KLF4, SLIT2, GRAP2, ABCG2, MAP4K4, NPEPPS, CXCL14, BCAR1, AKAP12, HDAC9, MTSS1, ZEB2, NUAK1, SCO2, AKT3, HDAC6,
TRIM28, MSLN, PAK4, DLC1, RACK1, GPNMB, SEMA4D, ZNRD2, AGR2, HTATIP2, OLFM4, AHSA1, PDPN, POSTN, IGF2BP1, KHDRBS1, CXCR6, DCTN6, NES, WASF3, PPP1R13L, LILRB1, SMR3B, PPARGC1A, LYVE1,
CKAP4, IL24, PTP4A3, RASSF1, KLF8, MMRN1, DKK1, KDM1A, TBC1D9, SATB2, USP22, SIRT3, ANGPTL2, BRD4, SMUG1, NUP62, SNHG1, TRIM29, CADM1, RNF19A, WWTR1, POLDIP2, PDCD4, SETD2, CD274,
CERS2, PSAT1, NOX4, ASAP1, F11R, FOXP3, TMED7, ING4, SDF4, EGFL7, DCTN4, CLEC1B, GOLM1, TNFRSF12A, IL23A, GDE1, CMPK1, FXYD5, TLR9, KRT20, DLL4, TRPM7, TUG1, FBXW7, MEG3,
PBK, EIF5A2, SALL4, DANCR, NDRG2, MTA3, SEMA6A, MRTFA, CIP2A, CXCL16, GAS5, GORASP1, SMYD3, CDCP1, WNK1, FSD1, SLC52A2, MUL1, VTCN1, NANOG, TET1, CD276, COL18A1, ARHGAP24, FSD1L,
BRMS1L, KISS1R, AFAP1-AS1, HAVCR2, IL33, MUC16, FOXQ1, CYTOR, NLRP3, FMNL2, CTHRC1, CMPK2, PWAR1, CBLL2, ZEB1-AS1, HOXA11-AS, FOXK1, NEAT1, LYPD5, DLX6-AS1, MACC1, TICAM2, LIN28B, BCAR4, LIAT1,
LINC01194, MIR106B, MIR107, MIR10A, MIR10B, MIR122, MIR126, MIR132, MIR136, MIR137, MIR139, MIR140, MIR141, MIR142, MIR143, MIR144, MIR145, MIR146A, MIR148A, MIR150, MIR15A, MIR17, MIR182, MIR183, MIR186,
MIR193A, MIR195, MIR199B, MIR20A, MIR200A, MIR200B, MIR200C, MIR204, MIR206, MIR21, MIR210, MIR212, MIR214, MIR216A, MIR22, MIR223, MIR23A, MIR23B, MIR25, MIR26B, MIR27A, MIR29A, MIR296, MIR29B1, MIR29B2,
MIR30B, MIR30C1, MIR30C2, MIR320A, MIR34A, MIR93, MIAT, ZFAS1, MIR133B, MIR135B, MIR335, MIR338, MIR340, MIR372, MIR373, MIR361, MIR375, MIR424, MIR429, MIR363, MIR451A, MIR494, MIR497, MIR506, POU5F1P3,
CRNDE, POU5F1P4, UCA1, NME1-NME2, MIR590, MIR92B, CCR2, HOTAIR, CD24, TMED7-TICAM2, HOTTIP, CCAT1, SNHG16, TMX2-CTNND1, COMMD3-BMI1, SPRY4-IT1, PCAT1, LINC-ROR, CCAT2, GHET1, MTCO2P12, LOC110806263, H3P23, H3P10

Score below 0.1, mostly text-mined (5434):
ANXA5 APEX1 BIRC5 AQP1 B2M C1QBP CD81 CDKN2B CENPF CCR4 CNTN1 CST6 DAXX ELAVL2 EPHB4 ERBB4 FABP4 FGFR3 MLANA GAST GNA12 GPER1 GSN NR4A1 HNRNPK
HOXA9 HOXB7 IGFBP2 IKBKB IRF1 ITGA2 JUNB LGALS3BP LGALS9 LRP1 MIF NFATC2 CCN3 NTSR1 PLCG1 POMC PTPN1 RAB27B RASGRF1 RHO CX3CL1 SYP MAP3K7 TFF1 TFF3
THBD TSPAN8 TSC2 VASP VHL NSD2 YY1 PAX8 SLC7A5 PER2 NTN1 ROCK2 BAG3 TRAF4 TXNIP SASH1 DICER1 SF3B1 UHRF1 WWOX TMEM8B SOX18 PGPEP1 TMPRSS4 CEMIP
GOLPH3 PDCD1LG2 HNF1A-AS1 TRIM59 HAGLR MIR15B MIR18A MIR184 MIR211 MIR215 MIR217 MIR29C MIR301A MIR33A MIR98 MIR330 MIR4435-2HG MIR452 MIR409 MIR485 MIR490 MIR491 MIR146B MIR486-1 MIR675
CDKN2B-AS1 MIR708 LINC00673 LNCRNA-ATB AGT ALOX12 AREG STS BNIP3 CAPNS1 ADGRE5 CDKN1C CMA1 CPOX CTSS DDX3X EPHB6 ESRRA FAP FGF3 FHIT FOXF2 FZD2 GATA6 SFN
HLA-A HSPA9 IDH1 IGFBP7 IL4 IL7 ITGA3 KPNA2 LIFR MAGEA3 MMP15 ABCC1 MYH9 NOTCH4 PGK1 SERPINE2 PLD2 PRKD1 MAPK7 MAP2K1 RAD51 RAP1A S100A7 CCL21 SFRP2
SOX10 STAT5B TCF12 TFRC TGFA TGFB2 UCHL1 YWHAZ ZFP36 ZNF217 FZD4 GEMIN2 PPM1D IFITM1 TNFRSF10B SEMA5A ARTN SCAF11 MSC ADGRG1 NHERF2 COX5A RASAL2 CHD1L KEAP1
G3BP1 TNK2 SEMA3A VAV3 FBLN5 CIB1 ARL6IP5 PDLIM5 KDM5B RALBP1 FSTL1 VASH1 ZHX2 RRP1B LPAR3 NOC2L PELP1 FOXP1 MCAT MCTS1 ADGRE2 IL22 IMP3 CCDC88A PARD3
RAB25 MIB1 SOX17 LIN28A SNHG12 WNT3A TP53INP1 TWIST2 KLF17 DAB2IP FEZF1-AS1 GPRC6A RTL1 MIR134 MIR149 MIR185 MIR187 MIR32 MIR371A MIR374A MIR378A MIR382 MIR449A NORAD MIR663A
LINC00460 LUCAT1 ACACA ADRB2 AMFR APAF1 ARR3 AZGP1 BAG1 BMP1 BTG1 TSPO CD80 CD38 CD68 CEBPB CEBPD CRMP1 CXADR NQO1 DPT ECM1 S1PR1 ENO2 EPS8
ETS2 FGF4 FLI1 FLNA FOSB FUT8 GJB2 GPX3 GSTP1 HIC1 HK2 HLA-G HOXB9 HOXC10 PRMT1 HES1 HYAL1 IGFBP5 IL13 IL13RA2 INSR ITGAL ITGB6 JAG2 JUND
LIMK2 LUM TM4SF1 MAOA MRC1 MSH3 MT1A NEU1 NGF NOTCH2 NPC1 NTS PFKFB3 PHB1 PLRG1 PRRX1 PODXL PRKAR1A PTX3 RASA1 RDX RNASE1 RNF2 ROBO1 SELL
SET SLC6A8 SMARCA4 SPG7 SPINT1 SSTR2 TACR1 TCF4 TCF7 TLR3 TSPAN7 TP53BP2 TRAF2 TSG101 TSHR UQCRFS1 KDM6A WNT1 SCLC1 ADAM12 CUL4A STC2 SOCS1 HDAC3 CLDN2
SLC16A4 SLC16A3 TRIP10 ADAMTS1 KDM4A SEMA3E NR1I3 DNM1L TRIM13 TUBB3 PRMT5 KAT5 CTCF ADAM28 MLLT11 DNAJB4 SUZ12 PRAME SPDEF LAMP3 AGO2 HPGDS MAGEC2 SIRT6 NLK
TET2 SLC52A1 ANO1 PNPLA2 PAK5 SMURF1 GFOD3P INTS2 PREX1 OPRPN NTN4 LGR6 CDC73 TIPE2 GRHL2 SNHG7 ANIB1 MRGPRX3 MRGPRX4 GPR151 OXER1 DDX53 CASC2 MRGPRX1 SOX2-OT
CASC15 MIR190A MIR199A1 MIR199A2 MIR27B MIR302A VN1R17P GPR166P MIR367 MIR196B MIR448 MIR489 MIR495 MIR483 SNHG6 CXADRP1 MIR592 MIR630 MIR876 MIR874 MIR1246 MIR1290 NKILA ABL1 ALPP
ANXA3 ANXA7 BIRC3 AQP3 BAX BGLAP CALCR CD59 CD74 CDC25A CDK9 CHUK CKS2 CCR1 COMP MAP3K8 CTBP1 CTBP2 CUX1 DAB2 DAG1 EDNRB ELAVL1 EPHA3 EYA2
F2RL2 F10 FHL2 FPR2 NR5A2 GATA4 GDF1 GDF2 GH1 GLI2 HLA-C HOXD10 HP HSPG2 IFNAR1 ING1 ITGB2 KIFC1 KRT7 KRT8 LEPR LIF MGAT5 CXCL9 MMP8
CD200 MSMB MUC5AC MVD NEDD4 NOS3 ROR2 PAWR PIK3R1 PITX2 PLXNB1 POU1F1 PPARD SRGN PRKCB KLK6 PTH PTK6 TRIM27 RRAS SDC2 SHH SLC20A1 SLC22A3 SOX5
SREBF1 TAC1 TCF7L2 PRDX2 TJP1 TLN1 TNFRSF1B TPD52 TYRP1 VCL VEGFB VTN WEE1 WNT2 XPO1 USP7 PTP4A2 KMT2D SPARCL1 SPOP CUL4B KHSRP SOCS2 CCN6 BUD31
F2RL3 NEURL1 TRIP13 CD163 KL ADIPOQ TBPL1 PTGES PCLAF BMS1 ABCB6 ACTR2 TSPAN1 KIF20A RBM5 SPRY2 NET1 IFITM3 FAM3C FST HOXB13 NMU FERMT2 COPS5 ESM1
WIF1 CHEK2 KDM6B EPB41L3 RYBP CORO1C GNL3 MYOF LATS2 SND1 RABGEF1 NOB1 RACGAP1 SENP1 STOML2 DERL2 NDUFA13 NUSAP1 ZBTB7A SIRT7 SHC3 LY6K TRIM44 LAPTM4B LGR4
OTUB1 KDM3A PAG1 SULF2 SLC12A9 AICDA TRIB3 BHLHE41 TBL1XR1 PEAK1 ASRGL1 PDGFD PPP1R2C DIAPH3 SESN2 REG4 ING5 MIEN1 SPZ1 FOXD2-AS1 ORAI1 STARD13 AZIN2 PRAP1 LINC00261
NPNT TINCR GADL1 KMT5A ARLN MIR127 MIR152 MIR154 MIR188 MIR219A1 PIM3 MIR151A MIR328 MIR377 MIR433 MIR193B MIR505 MIR455 SNHG20 MIR574 MIR612 MIR216B MIR940 MIR543 LINC01133
OCLN CASC9 SNHG14 ACP3 ADAM8 APLNR ALDH1A3 APP FASLG ARNT ASPH ASS1 ATRX BCAT1 BCL2A1 PRDM1 BST2 KLF9 BTF3P11 C5AR1 CALM1 CALM2 CALM3 CAMP CAPG
RUNX1 KRIT1 CD9 ENTPD1 CDK1 CDH6 CDKN3 CHRM3 COL5A1 CSE1L CST1 CTAG1B CX3CR1 DACH1 DNM2 DNMT3B RCAN1 ECT2 ELANE ELF5 ELK3 EP300 ETV6 FBLN1 FBN2
FKBP5 FOXF1 FLNC FOSL2 FUT3 GDNF GHR GLB1 GLS GRM1 GSTM1 HAS2 HOXA5 HOXB8 HOXC8 HSPA1B HSPD1 IAPP IGFBP6 IL6R FOXK2 ILF3 INPPL1 PDX1 IRAK1
JAK1 LAMP1 LGALS4 LGALS7 LRP5 MAGEA1 MC1R SCGB2A2 CD99 FOXO4 MMP16 MSI1 MTTP MYB MYO10 NUCLEOLIN DRG1 NELL1 NEK2 NEUROD1 NF2 GNE NNMT NUCB2 OLR1
PBX1 PBX3 SERPINA5 PDGFA PFN1 PKD1 PLA2G2A PRKDC PTBP1 QSOX1 RAC3 RAP1B RARRES2 OPN1LW RRM1 RRM2 RTKN S100A10 S100A11 SCD CCL7 CCL19 CXCL6 CXCL11 SDHC
SGK1 SKP1 SLC6A2 SOX12 SRI STAT6 HNF1A TMBIM6 TERF2 TUFT1 USP4 WNT7A WNT10B XBP1 YES1 MZF1 TUSC3 USP11 TKTL1 ULK1 CUL1 EIF3A TNFRSF25 TNFSF14 TNFSF13
ADAM15 INPP4B CCN5 APLN BTRC SPAG9 EBAG9 TMSB10 ARHGEF2 ZBED1 PIWIL1 LONP1 APOBEC3B KLK4 ISG15 EIF4A3 SETDB1 IQSEC1 DLEC1 ABI1 WASF2 NDC80 SPON2 CAP1 SEMA3C
UBD CXCL13 TRIM16 IGF2BP3 GNA13 CCR9 MAGED2 SUB1 STIP1 KIF2C SOX30 UBE2C PSIP1 KLRK1 TPX2 PEG10 PLXND1 PHF8 SULF1 TRAM1 SEC14L2 PRPF31 FOXD3 MTBP BBC3
DKK3 IL37 HCAR1 SRPX2 TOX3 GIT1 ATAD2 CPS1-IT1 RMC1 EFEMP2 TLR7 VTA1 TERF2IP STYK1 IL17RB FERMT1 LTB4R2 RETN CBX8 S100A14 RAB22A OVOL2 IL21 FNDC3B AHNAK
TRPM8 MMP28 HAND2-AS1 CAMKMT ZNF703 RAB11FIP1 CPEB4 ITIH5 MAGED4B NECTIN4 VANGL1 KIF18A MYCBPAP LOXL4 FOXP2 PRRT2 UCN3 LRG1 CMTM3 SLCO6A1 MED19 CTAG1A RAB37 PWAR4 GSTK1
NCR3LG1 MIRLET7B MIRLET7C MIRLET7I MIR192 MIR196A1 MIR19B1 MIR30D MIR17HG MIR331 MIR339 DUXAP9 MIR202 MIR519D LGALS7B MIR542 MIR421 MIR552 MIR613 MIR616 MIR622 MIR629 MIR652 MAGED4 MIR300
MIR665 ZEB2-AS1 PCAT6 MICA KLRC4-KLRK1 FALEC BLACAT1 IATPR LINC02605 ACP5 TLE5 ALDH3A1 ALPI APLP2 APRT RND3 ARRB1 ATF4 ATP5F1B BMPR1A KLF5 BUB1B CA12 CAPN1 CCNB1
CCNG2 CD40 CDC6 CDK6 CDK7 CDK8 FOXN3 CHRNA4 ACKR2 CNR1 COL11A1 CPE CPT1A CREBBP CRIP1 CRKL CSPG4 CYP3A4 CYP3A5 DDB2 DDIT3 DDX5 DLD SARDH DSG3
HBEGF DUSP1 E2F2 EFNA1 EIF4G1 EIF5A ELF3 EPHB1 ETV1 FBP1 FEN1 FUS FUT7 G6PD GAB1 GATA2 GLUL GNA11 GPT GRB7 CXCL2 CXCL3 MSH6 HAS3 HK1
HLA-B HMGCS2 HOXA1 HPGD IRF8 IL2RB EIF3E ITGA4 ITGA7 ITGA9 ITK KCNH2 KRT13 KRT18 LAMA4 LAMB3 LGALS8 LIMS1 LRP6 MARCKS SMAD1 MAGEA4 MCM2 MFAP1 KITLG
MMP17 MYBL2 MYH10 MYO5A HNRNPM NAP1L1 NFATC1 NFIB NOS1 NPM1 ODC1 CLDN11 P2RY2 PAK2 PAPPA PF4 PGAM1 PKD2 PLA2G1B PLA2G4A PLEC POU3F2 PPARA PPP4C PRKCI
MAP2K2 MAP2K5 PRSS3 KLK7 HTRA1 KLK10 PSAP PTPN6 RAB1A RAD21 RAG2 RAP2B RARB RBBP8 RBM3 ABCE1 CCL3 CCL25 SGCB SLC1A5 HLTF SMARCE1 SMS SOX11 SPAM1
SPINK1 SRPK1 SSX2 TAGLN TAT TBX2 TBX3 TCF3 TCF21 TRBV20OR9-2 TGFB3 TKT TM7SF2 CLEC3B CRISP2 TSC1 PHLDA2 TTF1 TTK UBE2V1 UMPS VAV1 WAS WIPF1 WNT11
XRCC3 ZFX BTG2 TFEB MLRL TAM USP9X FZD1 NR0B2 CBX4 MKNK1 NOP14 AKR1C3 DYNLL1 CD164 TNFRSF10A IL18R1 KAT2B CDK5R1 CPNE3 CCNA1 WASF1 TM4SF5 GPRC5A PRC1
CLDN6 NMI AURKB MAGI1 MED23 AIM2 ATG5 CLCA2 IKBKE MDC1 SNPH MFN2 KIF14 MVP FGF19 PTBP3 CHAF1A ARPC2 LRPPRC TRAP1 NAMPT TOB1 EBI3 PSME3 PSMD14
RAPGEF3 HAX1 MERTK ANP32B PRDX4 ST6GALNAC2 NFAT5 PLK4 SIX2 MAP3K2 PLAC1 MTHFD2 SEPTIN9 CCL27 BTG3 RAB40B RAB31 RIPK3 NUS1P3 WWP1 WDR5 ADAMTS13 PLAAT3 NISCH PHLDA1
CILK1 SIRT2 KDM2A DAAM1 KDM4B JMJD6 PHLPP1 WWC1 AMACR GABARAPL1 PANX1 EGFL6 TES FBXO22 NUPR1 LAT B3GAT1 RPS6KA6 UBE2S TMEM97 SGSM3 HIPK2 PYCARD TBK1 LINC00312
TBX21 RRM2B SOST GAL DACT1 ISYNA1 GTSE1 GINS2 MPC1 PRMT7 MPHOSPH8 FBLIM1 SYTL2 ESRP1 RNF43 PINX1 ATG16L1 PBRM1 NAT10 TENM3 DHX32 ADCY10 ZNF395 RCC2 TEX11
METTL3 MUC13 C1GALT1 PMEPA1 PCBP4 CD248 PCDH10 HAMP PRUNE1 PRDM14 PCGEM1 TINAGL1 DCLRE1C DEPTOR HMGN5 CEP70 SRCIN1 MAP1LC3B VMP1 SHARPIN SOX7 TRAPPC9 SLC4A9 JAM3 MAGT1
ANTXR1 MINDY4 SYVN1 PLPP5 LMLN NUS1 ZG16B IQGAP3 CD200R1 GATA5 CTCFL LINC00052 IL23R PEBP4 MAGEB6 RASSF6 PRSS55 CCNY RICTOR PCSK9 SBF2-AS1 CXCL17 SNHG15 USP17L2 SNHG5
LINC00511 MIR191 MIR198 MIR28 MIR326 MIR337 MIR345 MIR384 MIR423 MIR425 MIR493 MIR411 MIR598 MIR601 MIR625 MIR647 MIR650 MIR655 DNLZ NBAT1 TDRG1 MIR744 MIR873 MIR1275 MIR1266
MIR1271 MIR1179 MIR1236 MIR761 MIR466 LINC00958 LINC00707 TP53COR1 LINP1 A2M SERPINA3 ABCA1 ACAT1 ACTG2 ACTL6A ACVR2A ADAR GRK3 AEBP1 AK4 AKR1B1 APOE ARG1 ARSA ART1
ASCL2 ALDH7A1 ATP6V0C BCYRN1 BUB1 CA2 CASP9 CCND2 CCNG1 CD14 CD19 CDH4 CDKN2C CDR1 CTSC CFTR CHD1 CHGB CHKA CISH PLK3 COL11A2 CRABP2 ATF2 CRX
CSH1 CSH2 CST3 CTH CTNNA1 CTNND2 CYBB CYLD CYP1B1 CYP2D6 CYP27B1 CD55 AKR1C1 GADD45A DHCR24 DIAPH1 DLX2 DLX4 DNMT3A DPEP1 DSC3 DSP DUSP4 DUSP6 ECE1
EEF1A2 EEF1B2P2 EFNB2 EIF4EBP1 EMP1 EN2 EPHB3 ERCC2 EREG ERCC5 MECOM F7 FABP7 FBLN2 FER FGF7 FGF8 FGR FHL1 FKBP4 FPR1 FTH1 FTH1P3 ACKR1 FYN
GALNT3 GAPDH GAS1 GEM GFAP GLDC GMDS GNB3 GOT2 CCR10 GRK6 GRB2 ARHGAP35 GRM4 GSTM3 HCLS1 HTT HDAC2 CFH HGFAC HIVEP1 HLA-E ONECUT1 HOXD9 HRC
HRG HSPA2 HSP90AB1 ICAM2 IFIT2 IGF2R IGFBP4 IL1R1 IL2RA IL6ST IMPDH2 INSM1 ISG20 ITGA1 EIF6 ITGB8 JARID2 KARS1 KCNH1 KIF2A KNG1 KRT17 LAMB1 LCP1 LPA
LTF BCAM MAT1A MAZ MBL2 MCC MCM5 MCM7 MFGE8 AFDN MPO MRE11 MSR1 TRIM37 NAB2 NEO1 NME3 CNOT2 NTRK3 OGG1 OPCML OPRM1 P4HB PCSK6 PAFAH1B1
PAX2 PAX6 PAX7 PCSK1 PDGFB PDPK1 PER1 PFN2 PIK3R2 PIP PKP1 PLAGL2 PLCD1 PLXNA1 PMP22 PON1 POU2F1 POU3F3 PPA1 MED1 PPP2CA PRG2 PRKCZ EIF2AK2 PRSS8
PSEN1 PTAFR PTGER3 PTGS1 PTH1R PTK7 PTPN12 PTPN13 PTPN14 PTPRA PTPRC PTPRF PTPRJ RAB6A RAC2 RAN RAP1GAP PLAAT4 REG1A UPF1 REST RNF6 RPL10 RPL34 RXRG
S100A13 SAT1 CCL8 CCL22 SDHA SFRP5 SRSF3 SRSF6 SFTPD SH3GL2 ST3GAL4 ST3GAL3 SIX3 SKI SLC2A4 SMARCB1 SMN1 SMN2 SNCA SORD SPRR2A SS18 SUV39H1 TARBP2 TBXA2R
TERC TFAP2A TFCP2 NR2F2 TFE3 TFF2 TFPI TGFB1I1 TH THAS KLF10 SEC62 TLR1 CLDN5 TNFAIP2 TNFRSF1A TNNT1 TP53BP1 TPI1 TPM1 TPM3 TPO TRAF1 TRPC6 TTR
TXNRD1 TYRO3 UGCG UGT8 USF1 VAV2 TRPV1 WT1 XDH TRIM25 FZD5 SHOC2 GPR68 SMC1A NAA10 H4C9 AXIN1 AXIN2 H4C1 H4C4 H4C6 H4C12 H4C11 H4C3 H4C8
H4C2 H4C5 H4C13 H4C14 TAGLN2 CUL3 OGT SEMA7A RGS5 MAP4K3 PPFIA1 PARG COPS3 BARX2 LMO4 PIAS1 EIF3I PEA15 HYAL2 MBTPS1 URI1 ADAM23 RIPK2 TRIM24 KSR1
ALKBH1 DLEU2 ARHGEF7 ANGPTL1 USP14 LATS1 CCNB2 DEDD LGI1 EIF2AK3 RAB3D APBA3 CLOCK MICAL2 DLGAP5 MAML1 SPATA2 ELMO1 MAGI2 UBAP2L USP3 RBX1 SRA1 HDAC5 HUWE1
ACTR3 TSPAN2 BCAP31 RNF41 FLOT1 STUB1 APC2 MYL9 CARM1 GLRX3 SORBS1 IGF2BP2 SPINT2 PTGES3 TMED10 COPS6 SLC38A3 SDS TOPBP1 TRIM31 ADAMTS8 ADAMTS5 PTPRT CORO1A WDHD1
STRAP LZTS1 PKP3 GALNT6 PHB2 CBX3 OIP5 MGLL NTNG1 MORC2 RUFY3 NT5C2 SMG1 KDM4C NBEAL2 PPP1R13B SIRT4 TMED3 MACF1 ARL2BP PADI4 ZMYND8 IL17RA KIF4A BAMBI
SH2B1 WSB1 SERBP1 FBXO8 GREM1 NPTN SIGLEC7 DKK4 DKK2 RBMS3 BHLHE22 FLVCR1 LINC00339 PRSS50 LGALS13 TMOD4 CARD10 ICOS PKN3 PCA3 PARD6A GMNN ATL1 PLCE1 ZDHHC2
CLDN18 WT1-AS ACKR4 HDAC7 MED15 RTRAF ARID4B RSF1 DCUN1D1 TREM2 SSH1 ANLN LZTFL1 UGT1A1 XAF1 PPP1R12C RNF111 ASPN ST7L ALKBH5 CASZ1 TESC KIF26B PIWIL2 CEP55
ZNF654 TRPV6 ITLN1 DEPDC1 BTBD7 ENAH CNDP2 UNC45A MYDGF CCL28 AKIP1 SLC2A4RG SPHK2 SMARCAD1 AKR1B10 TIGAR GOPC PBXIP1 NDRG3 GATAD2B MTUS1 EPB41L5 ANKRD36B SCUBE2 TGIF2
MIIP CSMD1 RAPH1 CDK15 MARCKSL1 STK33 FTO MAPKAP1 IRX1 GALNT14 FAT4 SLC25A22 ELMO3 LPCAT1 ZC3H12A FBXO11 SETD7 HM13 SACK1D NETO2 RAB1B FERMT3 CCDC8 TMPRSS13 RHBDD1
RAB11FIP4 HOPX LOXL3 MIR503HG ZNF382 NUDCD1 NKD2 ZIC5 RPPH1 CREB3L1 ANKRD30A WDR20 BATF2 MUCL1 H4C16 ACVR1C CPEB2 AFAP1L1 MAGEC3 FOXR2 RSS PIWIL4 SIK1 PLB1 DACT2
ADAMTS18 BICDL3P SYNPO2 APOBEC3A GKN2 LINC00518 EBF3 H19 FBXL19-AS1 TUSC7 HOXA-AS2 TMED10P1 SCARA5 SCAI HCAR2 LINC01139 STING1 PEDS1 PEDS1-UBE2V1 FENDRR MIRLET7E MIR181A2 MIR7-1 MIR7-2 MIR7-3
MIR95 MIR324 MIR376C MIR379 MIR381 MIR383 DUXAP10 MIR31HG H4C15 MIR362 MIR431 MIR520F MIR504 MIR508 MIR487A RASSF10 XAGE1B XAGE1A MIR33B MIR551B MIR577 MIR582 MIR584 MIR605 MIR615
MIR618 MIR645 MIG7 MIR660 MUC5B HULC MIR758 MIR765 MIR888 MIR374B MIR942 MIR939 MIR1182 MIR1258 MIR1297 MIR3178 GAPLINC LINC01672 NNT-AS1 TRERNA1 APOBEC3A_B LSINCT5 ROR1-AS1 CDR1-AS LINC01638
WSPAR LOC110283621 H3P17 H3P47 AADAC ABAT ABO ACACB ACLY ACTA2 ACTG1 ADCY9 ADH1B NR0B1 AIF1 BIN1 ANK2 ANXA6 ANXA13 BIRC2 AQP4 ARF1 ARF3 ARHGAP1 RHOH
BMAL1 ARSF ATF1 ATHS ATP2B4 ATP6V1C1 ATP7A BAAT BAD ADGRB1 NKX3-2 BARD1 BCL2L1 BCL6 BCR BDKRB2 BLM BMP5 BMPR2 FOXL2 BTF3 SERPING1 C1QA C1R CALD1
CANX CAPN2 CBR1 CBR3 CBS CCKBR CCNE1 CD1A CD6 MS4A1 CD28 ENTPD5 CD40LG CD69 CD70 CDC20 CDC27 CDH5 CDK3 CDO1 CDR2 CHAD CHEK1 CHI3L2 CKS1B
CLCN3 CMKLR1 LTB4R CNN1 CNN2 CNR2 COL1A2 COL3A1 COL4A3 COL6A1 COL10A1 CR1 CRH HAPLN1 CRY2 CRYGD CSF3R CSK CSNK1A1 CSNK1D CTSZ CYC1 CYP1A1 CYP2B6 CYP2C19
CYP2J2 CYP24A1 CYP27A1 DCX AKR1C2 DDX6 DHX15 DECR1 DEFA1 DES GSDME CYB5R3 DMP1 DNAH8 DNASE1 DOCK1 DOCK3 DRD2 DSC2 DVL1 DVL2 DVL3 E2F4 EGR3 EIF4A1
EIF4G2 ELN EMP2 EMP3 EPHA4 EPHA8 ERCC3 EYA3 F13A1 FABP6 FANCC BPTF FBN1 FES FGF1 FGF9 FGF10 GPC5 FH FOXJ1 FLII FLNB FMR1 FSHR FUT1
FUT2 XRCC6 GABRA3 GALC B4GALNT1 GALNT2 GCG KAT2A GCNT1 GCNT2 OPN1MW MSTN GFRA1 GFRA3 GCLC GLO1 GNRH1 GNRHR FFAR1 GRK5 GPX1 GPX4 GRIA3 GSTT1 H3-3A
H3-3B HAS1 HBB HCRT HCRTR1 HELLS NRG1 HIP1 HINT1 HLA-DOA HLA-DQB1 HMGB3 HNRNPA1 HNRNPA2B1 HNRNPC HOXA7 HOXA10 HOXA11 HOXA13 HOXC@ HOXC6 HOXC9 HOXD@ HOXD3 HOXD8
HOXD13 HPR HPRT1 AGFG1 HSD3B1 HSP90AA2P HSPE1 DNAJB1 IARS1 ID4 IDH2 IFIT3 IGSF1 IL1RN IL4R IL5 IL12B IRF2 IRF4 IRF5 IRF7 ISL1 ITGA2B ITGB5 ANOS1
KCNN3 KCNN4 KIR2DL1 KRT6A LAMA5 LAMP2 LBR LIPA LLGL1 LMO1 LMO2 LMX1A VWA5A LOXL1 LPP LSAMP LTBP3 CAPRIN1 MXD1 MAD2L1 MAGEA2 MAL MB MBNL1 ME1
MECP2 MEIS2 MAP3K4 MAP3K5 MIA2 MGP MIP MAP3K11 KMT2A MMP19 MSX1 MT1B MT1G MT1JP MTAP MTNR1A MMUT MXI1 MYBPH MYO6 MYOD1 NBN NEFL NELL2 NID1
NKX2-2 NONO NPY NPAS2 NPR3 NPTX1 NPTX2 OAT OTX1 P2RX5 P2RY4 P2RY6 PA2G4 FURIN PAX5 PCDH9 CDK16 PDK4 PFKFB4 CDK14 PGD PI4KA PKLR PKNOX1 PKP2
PLAGL1 PLD1 PLN PLOD1 PLS3 PMAIP1 SEPTIN4 POLE PON2 POU2F2 PPBP PPM1A PPP1CA PPP1R1A PPP1R8 PPY PRCP PRKACG MAPK6 PRLR PROC PRSS1 RELN PSMB8 PSMD2
PSMD4 PTGDS PTPN3 PTPN9 NECTIN1 RARA RARRES1 RASGRF2 RBM4 RECQL RGS1 RGS16 RIT1 RPL17 RPL29 RPL36A RPN2 RPS6KA1 RPS15A RREB1 RSU1 S100A3 SAA1 SAA2 SAFB
ATXN1 SERPINB4 SCN4B SCTR CCL4 CCL14 CCL15 SELPLG SFRP4 SRSF2 SRSF5 SHC1 FBXW4 ST8SIA1 SIM2 SLC2A3 SLC3A2 SLC12A3 SLIT3 SMARCA1 SMARCC1 SMPD1 SIGLEC1 SPTAN1 SRD5A2
SRY SSRP1 SSTR1 ST13 STX1A SULT1A1 TAL1 TAP1 TAPBP TBX5 TCEA1 HNF1B TCP1 CRIPTO TDO2 TERF1 TFAP2B TFAP2C NR2F1 TFDP1 THBS4 THPO THRSP TIE1 TIMP4
TK1 TLE1 TLR2 TLR5 TNFAIP1 TNFAIP3 TPBG TPMT TRIP6 TRO TRPC5 TRPM2 TRPS1 TTN TYK2 UBE2D1 UBE2I UBE2N UCN NR1H2 UPK2 UTRN WARS1 WNT2B XPNPEP2
XRCC5 YWHAG ZKSCAN1 ZNF148 ZYX PRDM2 BSND CSDE1 SEMA3B RAB7A REEP5 NELFE SEM1 FXR1 YEATS4 ALX1 CDK2AP1 ST8SIA2 CDR3 DVL1P1 KDM5C KDM5D FZD6 FZD8 HYAL3

UMLS: C0027627
